Organism: Homo sapiens
Source: GTRD 20.06 (part 2 of 2)
Method: at least one ChIP-seq meta-cluster of the factor in the promoter, -1000 to +100 bp from the transcription start site

Bound genes, continued:
SCIRT, AGO3, MZT1, CFB, MAP2K2, MARCHF4, HCAR3, DAZAP1, CLDN24, ELOVL7, TSLIG1, CHRNB2, TAT-AS1, CKS1B, SPTB, CCS, CETN2, ENSG00000272888, AC011815.1, PPIP5K2, BCAR1, DRC2, DLGAP4, HMGB2, WDR27,
ENSG00000269307, PLCH2, FIZ1, ENSG00000274430, AP1B1, ENSG00000279183, APOL1, S100P, COL16A1, AC008738.6, IL13RA1, COPS2, RPH3A, NUP62, SDC1, SLC30A3, NR2F6, AL731684.1, ABAT, FBN3, PRPF18, VARS2, NDUFAF1, INO80C, ENSG00000237655,
RBPJ, RPS28, ENSG00000170089, DNMT3B, ACSL3, MPC2, PARP14, ABCC1, GABRB1, TOMM34, NKIRAS2, CLTRN, E2F3, PGAP2, FN1, IRF2BP1, ARSD, SPOP, EEF2, YEATS4, SLC12A9, KLKB1, ASB1, RCOR2, LRRFIP2,
USO1, PLCXD1, GCFC2, SNRNP200, IKBKE, FUBP1, CPSF6, NUDT4, CASC3, PARP1, PTDSS1, EFNA4-EFNA3, ENSG00000260057, ENSG00000233627, NTF3, LOC124905134, AHCYL2, SOD2, TSHR, PRRC2C, ECI1, DENND1A, PYM1, KLHL21, DHTKD1,
WASHC5, TM9SF2, KGD4, XRN1, ARHGEF17-AS1, CENPA, CCDC198, TBL1XR1, RNU4-1, FASTK, RMC1, AL353747.2, CA5A, GLS2, NHERF1, ANGPTL3, MGST2, NUDT22, C4BPA, AC148477.2, TMCO6, ADPGK, ENSG00000251458, TM4SF5, CUTALP,
GPER1, SLC24A1, THADA, IL1RN, ZNF556, PREX1, HYAL3, NFKB2, DPEP2, EXOC2, UBXN7, GTF2H2C, AL355076.2, CTSB, SEC31B, TLL2, HOMER2, HBP1, AC015917.2, GET1, BRMS1, GATA4, PRUNE1, TVP23B, KILH,
GLUD1, CCNL1, MIR1470, SLC25A30, LINC01278, ROM1, ELAVL1, TTC33, TIMM22, ZNF341, SCARB2, BORA, GFPT1, ANKRD13D, IRAG1-AS1, CNOT7, GNB2, RPE, H1-0, ANO8, CDH24, AC083880.1, AC016405.2, TOB2, MTBP,
DPYSL3, LAMA5, UBE2Q1, NGRN, ENSG00000259060, SLC39A13, LINC02955, NPSR1-AS1, SPRY4, STT3A-AS1, PTCH1, ETNK2, ADISSP, BECN1, NCAPD2P1, AC106028.2, KRT7-AS, ELK4, ENSG00000207922, RUNX2, KAT8, ENSG00000267140, ATOSA, NOCT, VPS51,
PRKN, UPRT, ATAD3B, ALG14, TM4SF1, POR, LINC01305, AC015802.1, CCDC88A, UIMC1, LINC00863, EMX2, DNAJB4, TK1, ZC3H7B, DAB2IP, RNU6-1053P, ENSG00000228782, SMAD5, KANK1, NPM1, GMPS, GLRX2, ZNF331, ENSG00000264538,
CSNK1G3, MCM8-AS1, ABCA15P, DUS2, ADAMTSL2, MRPL18, TIPE3, SH2D5, SELENOP, TRIM15, ANKRD55, NUBP1, CAST, DNAJC9-AS1, TP53RK, CCL15, DHRS4L2, SNORD26, DEPP1, TACC1, ANKRD36B, LOC124904890, AL592402.1, ZNF500, WDR12,
TSG101, GTF3C3, ENSG00000064489, TOMM40L, AFF4, PSMC2, PRR15L, CASC11, SNORD118, ANKS1A, MGAT1, ENSG00000261691, LMNTD1, UTRN, PWWP3A, TMCO2, WDR31, ZMYM5, GPATCH8, ENSG00000105793, RBM34, ZNFX1, FOXA3, RNASET2, SALL2,
ENSG00000279454, VSNL1, RNF185, ANAPC5, AC080013.5, OVGP1, XYLB, IL12A, ZSCAN16, LINC03009, ENSG00000259235, POLD4, ENSG00000280104, OXA1L-DT, TBC1D19, SEMA6A, ENSG00000273217, LAMB4, NLRC5, PLAUR, GSTA4, ENSG00000273734, ZFAND5, APLN, CEP112,
UMPS, ZNF271P, OLFML3, NR1I2, MICAL3, GOPC, SNX19, DENND4B, OPHN1, POGK, SLC25A51, MIA2, MAP4K1, ENSG00000278400, AL034374.1, SEPTIN8, AC010834.1, TMEM101, ZBTB38, ANKS6, AHR, EPHA1, GAS7, POLH, TOMM20,
CDC73, DCAF11, SCFD1, LRIF1, AL022315.1, SH3PXD2A-AS1, NBPF15, ENSG00000224157, BRCA1, MIDN, AP001062.2, USP42, CBLL1-AS1, BRWD1, PPIE, SMIM29, ENSG00000223398, PWWP2B, MPLKIP, WDR59, FERMT2, SPATS2, NDST2, PSMD5, LTBP1,
XRN2, AL008718.2, MIR6771, MIR449C, AJ009632.2, MKS1, AC074050.2, ENSG00000229692, LARP4B-DT, ENSG00000256826, ARHGAP19, CTDSP2, ANP32E, NFATC4, RCL1, SLC35E3, DDR2, ENSG00000279221, ELL, ENSG00000272524, CENPL, SLC2A13, TMEM94, RPS6KA1, POLR1F,
BEND6, SF3B6, SUMO1, GPATCH3, MAPKAP1, VIL1, TIGD2, CSTF1, UBE2G1, TANGO6, TCERG1, FGL1, MAT2A, TMEM135, RPL12, KLHDC10, ATG14, PSMG4, CEPT1, AC004263.1, GTPBP2, DHRS13, CCND1, SYNJ1, ERMARD,
ZNF669, ENSG00000283445, WSB1, CRYZL2P, TRAM2-AS1, MSH5, MTARC1, ENSG00000269139, ENSG00000278922, C1orf210, SLC38A3, CNOT12, AC022098.4, FAM181B, SEC23IP, SYBU, NSMF, ENDOV, DDX51, NGEF, GFOD1, ZNF721, SIGIRR, TNFRSF11A, FAM20B,
M6PR, SRRD, TOR1B, MAFF, R3HDM2, GDF15, ANKRD11-AS2, MIR145, IMPDH2, CDK6-AS1, QDPR, RAB11FIP3, FANCB, PTOV1, FRG1, PHIP, SNRPD3, ENSG00000229582, E2F6, RHOB, MRPL21, ENSG00000226840, UGT3A2, ENSG00000177337, ARHGAP19-SLIT1,
DIAPH1, SMG5, CDIP1, PSMA5, UGP2, ENSG00000279799, FAM133B, RNASE4, POLG2, STAT1, KLLN, SEC61A2, LDB1, ZBTB14, ENSG00000231822, ARF6, COMMD4, IFT140, DNAH3, NDUFA13, ASAP1, NCOA7, CHTF8, SOCS7, ZC3H3,
ENSG00000120709, PIGB, IL4I1, UBL7-DT, MRFAP1, SAMHD1, LGALS1, BCL6, KIF3B, PANK1, HIRA, SLC16A3, RBBP4, ENSG00000273432, SALL1, ENSG00000227959, LOC127814295, RHOBTB3, FGGY, SCAP, ARHGAP5, ENSG00000260526, INTS4, U2SURP-AS1, MCCC1,
CTXN2, ENSG00000280303, PPA2, ENSG00000259687, MCHR1, AC005972.3, AGAP3, ENSG00000230438, AC068675.1, NCAPG, PPOX, LINC01607, NDUFV1-DT, MGST3, MIR135B, ENSG00000124224, RAD50, PLA2G15, CUL9, RACK1, BLTP1, CWC25, GLIPR1, DENND10, BET1,
VEGFA, CCNC, FOS, UBXN2A, ZFPM1, CETN3-AS1, SMG7-AS1, CATSPERG, ANXA10, SORBS3, LSM11, UACA, ATF6, WSCD2, ENSG00000273784, ICAM1, NSUN5, NEURL2, CCDC88B, HOXA4, ENSG00000254192, CGRRF1, TMC8, TNFAIP3, SLC25A13,
ENSG00000234476, CASP10, ENSG00000267174, GABARAPL1, FGD5-AS1, CHILL1, TRGV7, UNC79, NBPF25P, DDIT4, PIM1, HSP90B1, SLC38A4-AS1, LMAN1, RAD18, CNEP1R1, DMGDH, TTC9C, SH3PXD2A, AL049775.3, GNPAT, SCAT1, CAPRIN1, VGLL4, SNRPB,
RN7SL382P, SNORD15A, CCAR1, SHISA5, NACA, C10orf88, TTC6, CLK1, MIR5091, CSNK2B, NES, HLA-DMA, PRR4, ARID1B, GUSB, CSK, USP54, ZNF397, PGP, KLHL28, PTPRK, RNASEH1, ENSG00000280139, LMLN, LAX1,
SHBG, PMS2P3, PRSS27, NEB, CDHR1, G3BP2, GPT, TMEM65, HERC4, FAM86B3P, CCDC186, BLACAT1, KIF2C, SLC7A6, AC027243.2, UBR1, GPR158, KCNQ1OT1, AADACP1, ATXN1, SKIC8, AC013394.1, ZNF570, RAB37, NRXN2,
TMEM208, MAP3K12, TBC1D8-AS1, CSTF3-DT, SIRT1, TFF3, NECAP1, MYLK3, BMPR1A, HNF4A, KCNQ2, PPARGC1A, ACTL6B, MRPL54, ZNF616, GRB7, CYB5D2, JMJD4, GPR108, MPPE1, SUPT16H, CNP, BRD3, AC067750.1, AC100793.2,
HEXIM2, EHD1, AC005920.1, ENSG00000275693, POLR2I, RNU5E-1, FBXL8, ARID5B, RPL17, MRPS26, MYCBP2, SNORD58B, PPM1H, SAMD4B, OTUD7B, CAMK2G, LBHD1, OSCP1, VPS45, CARD19, ITIH1, HOXD1, ZFP36L1, ENSG00000231188, LINC00479,
ALG1, ARL14EP, KIF16B, AP003472.2, RPL23A, SNORD1B, AIFM1, SERAC1, ESYT1, EXOC5, GLYCTK, SPCS1, SUN3, IDH2, ENSG00000280152, CNOT8, ENSG00000205464, LOC100420879, EXOSC4, PELO, MMP19, MED19, PAK4, USP30, LOC102723544,
SLCO2B1, LRRC4C, ENSG00000226048, TRIM24, RASSF7, WASH3P, ENSG00000253991, PEX12, PSMD1, ENSG00000264545, TMEM39A, TSSC4, TMX2, HNRNPAB, WWOX, BZW1-AS1, RNF138, AC092068.1, SMG1, RUNDC3A, KANSL1, RNVU1-26, NAT8, LINC02356, PCGF3-AS1,
CDK2AP1, HSPA1A, GRB2, KDM5B, TMEM138, ENSG00000245750, ENSG00000279698, ENSG00000227790, ENSG00000251151, GRK6, ASPM, RPL11, ADGRL2, ZNF790, AC099811.5, KCTD20, C1S, SAAL1, ENSG00000204709, CNGB1, TP53TG1, PYURF, TMEM106A, ATG4B, RPS4XP22,
MANSC1, CCNA2, MRPL27, RANBP2, RNF213-AS1, TOGARAM2, GPR37L1, RPS3, SH3BP2, ZNF75D, ENSG00000233683, ENSG00000267121, EME2, ORMDL1, MALSU1, TGDS, GPX4, C19orf53, WDR48, TRCR1, TMCC3, SETD5, RN7SL660P, NFIA, PUF60,
AL139120.1, SNRNP27, IGFALS, ENSG00000251635, ENSG00000255517, LRRC59, AP5M1, TBX3, ZNRF3-AS1, ARMC5, ENSG00000214369, ESF1, FUCA1, CNPY4, IL12A-AS1, DSTYK, HAS3, NEK8, TP53BP2, AC079414.1, ZNF701, ENSG00000223768, C4orf36, FBXO34, ENSG00000280187,
CCRL2, TOMM7, PFDN5, COMMD2, AC020910.5, ENDOU, F11, ZNF444, SERPINA11, RNA5SP237, ISG15, HSPA1B, MIOX, PLCXD2, COL26A1, TMX2-CTNND1, YAP1, ENSG00000259171, ATP1B1, METTL4, PHF12, AP001107.5, ENSG00000232874, KEAP1, LGR4,
STAR, KCNK4-CATSPERZ, L3MBTL1, ZNF394, SFXN5, KHNYN, CTNNA1, GSK3A, ALKBH8, H4C12, ENSG00000259353, KRT8, ASH2L, CISD1, SZT2, AL354707.1, USP15, DLL4, CFAP74, PHKB, THEM4, EME1, AL353708.3, MTTP, SMO,
LACTB, PPDPF, ESR1, AMN1, MAGI3, CUEDC2, ABCA7, AC010327.5, TNRC6B, PIERCE1, SNIP1, ANXA9, ENSG00000279753, MDM2, P3H4, ANKRD28, ZNF180, ELOVL5, HSPD1, CCL19, KIF12, AL356310.1, DCAF13, AC091045.1, ENSG00000226330,
AGGF1, EPB41L4B, PIP4P1, JPX, ZNF841, LINC02331, VPS13C, ADIPOR2, ELF2, NDUFV1, NDUFV3, GAS2, ENSG00000279617, PDE4D, ENSG00000248693, OXR1, CUL4A, ENSG00000249673, ARMH3, PCDH9, MCRIP1, GAS2L1, PRH1-PRR4, ARSF, CASKIN2,
ABHD2, LONP2, ENSG00000263934, ENSG00000272459, CDC42, ELMO1, UBE2Z, FOXA1, ACAD8, NXPH3, POMT2, PPP2R5D, OPA1-AS1, FMC1, ENSG00000273049, ATP13A4, EAF2, CSTPP1, WDR36, CYB5R4, RLF, CABLES2, EFCAB11, TBL1X, AP000254.2,
CLIC1, ENSG00000272387, RPL9P14, ENSG00000279140, ENSG00000270954, ENSG00000218617, AC133552.5, OTUD5, LIMS1, ENSG00000273270, DDX55, JAKMIP1-DT, CFDP1, LINC01623, HIRIP3, ESCO2, RRP36, EIF4A3, SAMD4A, ACAT2, DAZAP2, FMNL3, ENSG00000255145, SLC16A6, GABPA,
PLLP, ISL2, JUND, TMEM183A, EFCAB7, ODC1, CCT7, DPY19L4, ENSG00000273062, SLC22A5, EPN3, TAF15, NUP54, ZMIZ1, BMP5, TXNL4B, KBTBD4, ENSG00000249262, TXNIP, CDK11A, Z93241.1, RPS16, FAAH, SLC17A2, MMACHC,
RBMS1, NFYC, LINC02532, PPP4R3B, JMJD1C, AC004803.1, KIAA1671, MKRN1, HS1BP3-IT1, APBA1, H2BC7, MIP, EOGT, TMEM123, RNA5SP60, ENSG00000242791, NSA2, EPG5, GTF2A1, HPCAL1, MARCHF9, NRXN3, PLOD1, PAXIP1, CFAP418-AS1,
ENSG00000258539, RNU6-1106P, RPS8, PRIM1, PLA2G2E, PPM1A, ENSG00000196295, APH1B, SRSF10, CFI, RND1, ZNF787, MPV17, TACO1, RFX1, ATP6V1G2-DDX39B, BICDL1, CCDC120, ENSG00000234961, RTTN, ERGIC2, ZNF518A, LINC01426, AC020978.4, NAXD-AS1,
SURF6, PNKP, GPHRA, SORL1-AS1, MIEF2, ZNF121, WDHD1, GLDC, RNU5A-1, ZNF517, UFC1, LCA5L, SRA1, LOC124900193, PRDX1, ADAP2, AC098850.2, IQGAP2, RPS23, KCNK12, ARHGAP17, NUP50-DT, NPTN, TMEM130, SULT2A1,
ANAPC11, OPRM1, NDUFA7, MRPS31, GOT2, CPQ, CPE, PLEC, RESF1, RMDN1, ENSG00000260352, ENSG00000227038, LPIN3, ATXN7, RNF114, DONSON, GSTO2, CROT, PSMD14-DT, PDS5A, STIL, ENSG00000228323, VASP, RPP14, GPCPD1,
ENSG00000170919, KIF1C, ENSG00000258101, ZNF782, AC254633.1, TMEM230, ENSG00000275372, RSPO4, ENSG00000224505, ARSB, LOC124903031, TMEM82, MAPKBP1, ZMAT2, RNGTT, CLASP1, NCOR1, CNIH1, NACA4P, SUGCT, C2orf42, ESCO1, COPG1, TLE3, KIF1A,
SNRPE, SEPTIN9, WDR74, LOC124904242, SFRP4, VIRMA-DT, HRK, DNAJA3, NEDD4L, AKR1C3, DAB2, SPAG4, BCDIN3D-AS1, RAPGEFL1, ENSG00000243243, SCARNA16, USP19, LINC00910, HYOU1, PIGC, ENSG00000236035, ENSG00000264057, SNURF, MTCO3P47, SF1,
SETDB1, TEAD4, GTF2I, ELP4, SLC16A5, ENSG00000272502, SNX17, PHF13, SNX31, TBC1D10B, LARP4, VEGFB, ZNF24, NUP210, OAZ1, DPP3, RPL31, CBR1, MPHOSPH9, TPR, ENSG00000186301, BEGAIN, RPRD1B, SAP30L, TGFBI,
HEATR1, AIG1, RNU6ATAC19P, RAB30-DT, MT2A, RPSAP31, RRP8, GFY, RPL29, EGLN3, TAF1D, ATF7IP2, ZBTB5, TCEA2, MIR200CHG, PRXL2B, TEAD3, ENSG00000282870, PSMG3-AS1, CCNT2, PDLIM1, FBXO34-AS1, MIR141, FBXO33, GARS1,
AL137802.2, AC134349.1, CPT2, SRBD1, APBB2, ENSG00000266036, GRK4, MYORG, EIF3K, DHRS7, TTI2, RPSAP54, CCZ1B, FOXJ3, ORMDL2, GSAP, SUPT4H1, ENSG00000270316, LOC124900476, CHD9, SANBR, EPHA10, MAF, SORD2P, MRPL22,
AL513314.1, ENSG00000270344, EIF3B, HM13, AC001226.1, PPP2R5B, MRPS10, AL132711.1, AC087388.1, RFC1, COPS4, ATP13A3, SMUG1, EGLN2, ZBTB35, USP2, DNM1L, TUBGCP3, NEAT1, FGG, SNW1, MIR3678, TLE6, NAGPA, SLC25A32,
RGN, ENSG00000279859, STARD13-AS, MYC, AL138831.2, ACADVL, FHL1P1, EEPD1, EML3, FGF17, NFIB, DNAH11, TJP3, WRAP53, ENSG00000242797, PRO1804, NPPA-AS1, ITFG2, CYC1, CCDC124, ENSG00000279886, MRPL16, NKX3-2, NT5C3A, RPL4,
UBAP2L, ZNF853, Z93930.3, ROBO1, LSM2, SESN2, MIR1538, TNIK, NCDN, AL109945.1, AL356740.2, ENO3, AC006483.2, SLC38A2, IL4R, AC104653.2, GAPDHP50, MACROD1, SUPT6H, MIR365A, CACTIN, ACAA1, ZNF143, MBNL1, GRIP1,
CCDC192, PPP1R8, PYCR1, UBE3A, AGFG1, THYN1, RNVU1-14, PMPCB, GALM, A2M, TRMU, U2AF2, LDHA, NPTX2, BCAP31, NEK2, AKAIN1, SLC5A3, VPS13D, ADORA2A, TK2, MTRR, PPP2R5E, SEMA3F, TFB1M,
CEP250, ADAM15, EXTL1, DPCD, RSPH14, SNORA7A, ARID2, ENSG00000235354, MYL12-AS1, GANAB, SFI1, SNORD12C, BMS1P4, ANKRD46, TMEM120B, PDE11A, METTL23, ANO6, ESAM-AS1, SNORD25, EIF2B4, NFIB-AS1, CRHR2, L3HYPDH, GCNT3,
ZNF805, SMG7, PTPRG, AL021878.2, PITPNM1, PPIL1, C6orf62, UBQLN1-AS1, ENSG00000260281, TP53I11, CZIB-DT, NDUFAF3, SNORA3A, C2CD5, SNORD104, ESAM, TMEM59, PPP2R5C, ZBED6, NUTM1, ENSG00000279744, ENSG00000262001, CHD8, AC090912.1, LOC389199,
VPS37A, AC005280.1, C1GALT1, PRMT5, APTX, VPS8, ACTB, ENSG00000261427, ENSG00000254699, MARK2, EIF1AY, CLEC16A, NME1-NME2, CYP2B6, SHC4, ARHGAP25, LOC124900322, RIF1, ZSCAN30, TOP3B, ENSG00000255568, MIR7157, QTRT1, STK11IP, C12orf76,
TSC22D4, APOC2, SMAD1, MTF2, TRMT10A, UTP11, GOSR1, TMEM229B, SDCBP2, ENSG00000256950, SLC23A1, ARHGEF12, LOC124904695, ACSL6, CITED2, FAM114A2, STXBP3, LOC105369147, SLC25A12, PTGES3, OSBP2, TOB1-AS1, EXD3, STK10, GMCL1,
KLRG1, RXYLT1, RPL28, ENSG00000258665, TRIB3, TULP1, VRK3, ENSG00000237987, FBRS, MARCHF5, ATP6V1E2, ARX, AL031773.1, MIR1322, LEMD1-AS1, TFRC, HISLA, SP6, LINC00858, FOSL2, PDE8A, EEF1A1P23, ENSG00000265907, AC025048.1, RPS27,
UQCRC2, CIC, AC138904.3, NOL10, DDR1, MIX23, ENSG00000236751, PLEKHA1, HEMK2, ENSG00000279533, TSPEAR-AS1, ECI2-DT, LOC100288637, SNORD14C, LINC01635, NOC4L, GHET1, MAPRE2, ANAPC4, SLC25A40, ATF1, FTL, CSRNP2, FASTKD4, UBE2Q2,
DNAI1, CYB5R2, POGLUT3, SEMA4C, ENSG00000273084, ENSG00000280734, ZNF649, SLC35D1, RNU1-8P, AC126763.1, INHA, RASSF6, AARS2, NUFIP2, SAA4, H2BC14, USP10, CYP8B1, PHETA1, PIK3CA, PLIN3, EFNA3, CKLF, LTO1, ATF7IP,
TRIM25, ATOSB, C18orf32, PHB1, ZSCAN12, AP1M1, LINC01843, DCUN1D5, ATP5PF, AC130343.2, RN7SL124P, RAB18, AP003096.1, TSLIG3B, ENSG00000239523, FREM1, ZNF280C, FPR1, AP4B1, AL031600.2, RNU6-1340P, ENSG00000259467, ARID4B, LRRC41, MLLT6,
EPCIP-AS1, CRIPTO, LINC02453, MDH2, CS, HERC1, C5orf47, TRIM52, AC010761.5, GPANK1, TEX44, RNF168, ERF, COX7C, PRPF40B, HEMK1, ENSG00000255992, SP100, OSGIN1, ACAT1, EEIG2, DUS4L, CISD2, INPPL1, TEP1,
UBA6-DT, RNU5B-1, KLHDC8B, H3-3B, CORO2B, F7, RAB31, EIF2B3, EMC7, AC008572.1, AL353771.1, MOSPD2, MED15P9, ERLIN1, LINC01022, FRZB, GFI1, DTWD2, ENSG00000216519, LRP10, DYNC1LI1, GALNT4, INCA1, NDUFAF6, GAPDH,
FAM43A, SOX13, BCL7C, RPL37, LOC101928565, BRD9P1, CFAP410, SNX24, KCNC1, LETMD1, SQSTM1, GTF2H5, RC3H1-DT, RARG, MYO10, TEX15, FLNA, EDNRA, RHOC, ENSG00000258999, RAB14, XPO5, PSTK, LINC02410, TRIAP1,
HAMP, MIR7850, COMT, NDFIP1, MRPL35, DCHS2, ALKBH2, TOMM5, WASH2P, NIT2, MTMR2, TRAM2, SBDS, C9, LINC02323, TOMM22, ENSG00000270299, SNHG10, AP001412.1, DCTN1, KCTD9, GFM2, LMO3, HSPB2, KAT7,
MRNIP-DT, ZNHIT6, THOC3, EOLA1, NEDD1, BARHL1, CLDN12, RPA2, ENSG00000196826, DCDC1, ENSG00000259130, IER3, KMO, AC006272.1, ENSG00000213888, ENSG00000227014, BTK, AC012409.1, PHYHD1, KCNA2, EEF1A1, AC133919.2, COG3, TUT1, AP2A2,
CCDC107, ARL4D, ENSG00000261220, AC005013.1, UPK2, AC021016.3, CPB2, B4GALT4, FABP5P3, ENSG00000270419, RNU7-27P, GZF1, TMPRSS9, AL162258.2, TCHP, KRTAP3-1, DHX58, CD274, DIP2C, ERBB2, TOM1L2, BRIP1, AC078962.3, APOLD1, DIMT1,
LOC124900562, ERCC6, EPC1, MIR130AHG, F2, THOC1, TTLL9, SLC1A4, U91324.1, FLII, SNX14, KCNK4, DCTD, CENPU, ZNF609, GGT5, EHF, SEC13, RNH1, LUC7L3, GDPD1, LOC388282, PHF7, PTPRN, HNRNPUL2-BSCL2,
ARID3A, ZRANB2, AC008592.2, UNC13A, RTEL1-TNFRSF6B, HSF4, NMRK1, CPAP, MINDY1, CEP57, ZNF773, GOLPH3L, BCAS3, TTC21B, SERPINA1, ENSG00000248740, SLC35D2, C19orf38, PIAS3, MCM10, MPP2, EBNA1BP2, KRTCAP2, DNAJB12, ILK,
MIR4470, PALMD, ARRB2, PDK4, RNU6-323P, CD2BP2, CHIT1, ZNF436-AS1, TAF3, MSANTD3, IPO7, AC034102.3, YIPF6, AP000757.2, DGKQ, SLC4A2, YIPF3, INSR, STK11, RNU5E-4P, ETNK1, DUS1L, RPL10A, AKAP8L, RTKN,
IFITM2, TTC7B, RESP18, FOXO3, INTS6-AS1, TMEM144, TMEM170A, UBB, CDKL4, ZNF181, ENSG00000229282, ENSG00000271853, FASTKD5, TMEM232, SMIM10L1, FIRRM, TBKBP1, ENSG00000252192, ATP8B2, TEX14, SORL1, ARFGAP2, EFHC1, TRIB1, UQCRC1,
LOC117779438, PPP1R16B, ADGRG1, ZFPL1, ARRB1, PIWIL2, SLC5A5, CFAP68, RPS7, ZNF789, UTP3, ITGB5, DGKK, POLQ, REV1, TGFBR1, PRMT5-DT, Z82244.2, HSPA8, RAPH1, RFC4, CASP3, AL049597.2, MAFB, SAFB,
C3orf80, AC078850.2, SMG1P7, SEC24C, R3HDM1, TMC7, LTBP2, ZFR, ENC1, WARS2-AS1, AHSG, PRPF6, RMP24, KYAT1, NCOA3, FARP1, GJC1, MTIF3, GPX2, NBPF19, KCNH6, TBC1D2B, SLC26A6, GPR6, RNF216,
ZNF354A, ENSG00000279792, SNORA8, TRIM74, TPM1, SNORD121B, MAST3, CACNA1D, C3orf52, BPNT2, UBE2D2, BUD13-DT, AOPEP, SNX18, RETSAT, PEX5L, C16orf86, ZSWIM7, MIR200C, DNER, JAG1, IFRD2, ZNHIT2, PRDM1, LEMD3,
MOB4, MTMR12, B3GALT2, SF3A3, CHD1L, DCK, MAPK8IP2, SLC9A1, PSMC3P1, WASHC2C, ENSG00000250910, SSR2, RMI2, ENSG00000229862, PLEKHA8, ZSCAN9, PRELID2, AIF1, AMBRA1, TTLL4, CBX7, TMEM141, SYP, OXLD1, EIF2AK4,
ACOT6, SAE1, RUSF1, FAABTP, SCAPER, INTS5, POM121, GABRA4, RNU6-1276P, AMER3, ASF1B, AC007780.1, SPAG7, PGBD4, LHFPL1, SCAT8, RRP15, GNAI3, KCNH4, PPP6R3, ENSG00000257808, TMEM252-DT, DDX1, TMEM51, RIOX1,
SLMAP, AC005696.1, PUM3, MEIS1, LINC00662, SNRPG, ENSG00000249249, RNU6-563P, ETFB, AP1AR, STOML2, STUM, ENSG00000270243, ENSG00000244573, ATXN7L3, PUS1, SPEN, PXN, RPL26, NLN, ADIPOR1, AC026202.2, TNRC6C-AS1, SUN2, ENSG00000280277,
WDR70, TBCB, MAPK14, PROZ, MRPS34, RNVU1-31, TMBIM6, CARHSP1, ENSG00000233780, ENSG00000231113, NUDT7, HAAO, PCCB, FAM156A, ENSG00000254929, HIPK1-AS1, SCAND1, ENSG00000244879, CNIH2, SNHG31, FRS2, LINC00933, MOV10, DNMT3A, CHPF,
UTP4, CDCA2, ENSG00000231170, GADD45B, RNF13, ERCC5, RPL6, UBE2Q2P1, RPL15, DHRS1, PSMG3, CUL2, LMNTD2, MIR3142HG, TNFSF4, SEC23A-AS1, PCIF1, VWA8-AS1, AQR, DIXDC1, GLOD5, EIF2D, CD8A, RN7SL525P, UBE2J1,
PEBP1, PRKCH, HTD2, IL7, SINHCAF, ENSG00000271888, KIAA0319L, AL023881.1, ARF5, SGSM2, PKP3, TENT5A, EIF2B5, ENSG00000259641, MARCHF8, FILIP1L, LINC02983, AC106789.1, SPMIP6, INHBE, RBM24, ENSG00000260729, MTDH, CDC37L1, DENND3-AS1,
TSR1, TRIM47, FRG1HP, LRMDA, PQBP1, TGS1, CHRDL2, RTN4R, PRR5L, SNX4, MIR6781, ELF3, YLPM1, AL358933.1, EEF2K, U8, LNCATV, DALRD3, RAF1, PTPN1, BATF2, SCGB1C2, ABR, USHBP1, USP1,
MIR759, ANG, VTA1, CCNJL, AL162274.1, TLDC2, ENSG00000249740, SOWAHC, HEXA, PACRG, TMEM266, MINCR, GCLC, AKAP10, CDK1, ENSG00000206976, LAPTM4B, INAFM1, FAAP20, PIP5K1A, PCBP1-AS1, ENSG00000279069, RHBDL3, HAVCR1, SCARB1,
SNORD46, C1orf122, MAD2L1BP, AC127002.2, LOC105377261, ADAM22, SULT1E1, SLC25A53, SRXN1, C8A, ZNF554, ENSG00000250629, AL355075.1, FTSJ3, DAAM1, C1RL, GTPBP3, CEMP1, SORT1, LZIC, ZNF41, MIR3190, ADGRL1-AS1, SHC1, ADH4,
ENSG00000280211, FBXL3, TSSK6, COQ8B, MPND, SERPINF1, MGRN1, IFI16, ENSG00000271784, PPAN, RNF146, INO80B-WBP1, NOP14, BLVRA, FAM20A, ENSG00000245552, H4C4, FGA, EMC8, RANBP6, BIN3, REV3L, POLR1H, SPATA20, SDHAF3,
NDST1, PDE4A, AC008686.1, PTMA, NUS1, AC015813.1, ZNF771, ERCC1, PNRC1, IGIP, FLRT2, EVA1CP1, LMO1, TSEN15, C17orf75, MIF4GD, SAP30L-AS1, AAR2, CRYGC, AP003419.3, PSMD3, SNAPC3, EDF1, NCBP3, AC026401.1,
RPL27A, HDAC5, ENSG00000244668, NXN, CTSA, ID1, MILIP, STAG2, PPP2R1B, TERF2, NDC1, ZNF696, MPRIP, KCNJ15, LINC02015, RPS6KB2, KBTBD6-DT, BST1, P2RY6, PATZ1, PAMR1, TRAPPC12, ZC3H12A, BORCS8, LASP1,
CYP4F12, C2, DSP-AS1, DCUN1D3, GYG2, SPHK1, PRM3, VIRMA, ENSG00000267280, LOC645967, ESYT3, ENSG00000260219, AP3B1, RNF128, C2orf78, PFKFB3, ZZEF1, LRIG1, CCN2, ENSG00000248227, CEP76, BAALC, FMNL1-AS1, MTA2, C11orf98,
LSAMP, PLEKHJ1, HIPK3, SMIM7, SLC25A45, TNFRSF11B, MAP1LC3B, CBLN3, TNS1, TOMM6, NAA50, ENSG00000274154, PIGBOS1, UBE2V1, SCAMP1, ENSG00000257464, C11orf68, HRCT1, RAB29, SREK1, ZC3H6, SH3GLB1, AKAP11, DYM, CYP4A11,
NPPB, SLTM, PARN, ALYREF, HSPA5, OCEL1, MIR6081, ACADM, ENSG00000221857, TSFM, SDHAF4, OTULIN-DT, RARS1, PPP4R3B-DT, SPAG16, AL160291.1, TRIP4, FAM186A, ENSG00000250654, ACBD5, HAPLN1, RB1-DT, CCDC25, DHX8, ENSG00000245970,
KRT7, IST1, ENSG00000238045, PIK3AP1, UBE2R2-AS1, MLST8, ARID1A, RPS29, APOA4, SMG1P1, ENSG00000230647, IKBKG, HAGH, VWC2L, TIMM29, ENTPD6, HOXC5, BUB3, MIR320A, AC010335.1, ALMS1, ENSG00000233766, SKA2, ENSG00000261423, WDCP,
FAM107B, PKLR, SMIM12, SHLD2, DNAJC2, TMEM186, DPM3, NCOR2, ENSG00000278773, LINC01625, DDX11L10, EXOC4, KLC4, TMEM150A, WDR6, KRR1, LINC01011, AL592431.1, EI24, TXNRD2, RPS10-NUDT3, MXD1, POLR3A, LIN7C, SLC1A5,
SRGAP3-AS2, IER5, HNRNPUL1, MIR6853, NUP205, DNAJC5, GRK2, NRL, SNORD14D, ENSG00000226580, TENM3, NELFCD, DGLUCY, SMAP1, SNORD96A, ENSG00000197099, ENSG00000258325, LINC01098, NPEPPS, ENSG00000260714, MALT1, ECH1, JAM2, USP3, ZNF684,
PTS, ARPC3, COQ8A, VGF, HGFAC, LINC01909, ZNF644, LINC00964, NUCKS1, SLC25A35, POFUT1, CDHR2, SHOC2, POLR2E, ENSG00000279613, TTC39C, NR2F2, ETFA, PIGL, ENSG00000237166, ENSG00000273299, H2AC17, TOP1, SNRPN, LINC01569,
APOA2, ACVR1B, TFIP11-DT, UNC80, ZMYND8, MTHFD1L, ENSG00000266501, ST20, NAV2, FRG1BP, CRTAP, CIRBP, SGIP1, PYROXD1, ENSG00000229931, CREB3, COX16, ENSG00000279930, BICRAL, AL513165.1, DDX10, SUV39H1, METTL15, ATP2B4, GPATCH4,
MISFA, SNHG20, LOX, DIRC3, RPL41, AL807757.2, RGS5, AL390294.1, ENSG00000236307, CEP70, METTL2A, ENSG00000283563, PIP4K2C, SLC7A5, P3H3, RPL7, SNORA74C-1, VPS26C, DEDD2, DCN, ENSG00000256672, CHEK1, ACP2, ENSG00000275386, SPIRE2,
EP400P1, RBFOX3, H4C2, SPRED1, ARHGEF2, CPEB3, RAP2A, DCP1A, MCTS2, KLF3, ZNF292, CRAMP1, TPRN, AC245014.3, ATF4, DOT1L, MAGOH, ENSG00000258952, RPS12, C1orf35, TTC4, SAMD3, GCKR, RNA5SP509, SLU7,
UQCC3, ENSG00000248763, SMYD4, PC, ZNF501, QTGAL, TMEM74B, EIF3G, FRRS1, TSPAN10, CASZ1, TPM3, KDM6B, IL5RA, TRIM33, AQP3, ENSG00000262481, NEIL1, AL160408.2, RPPH1, VTRNA3-1P, LINC01844, MIR194-2HG, FLRT2-AS1, LINC01960,
CRABP2, RCN1, DMXL2, ENSG00000214900, PARP16, ENSG00000247844, SARM1, DCAF1, IFTAP, AFP, DLX6, PRANCR, SEPHS1, ENSG00000272896, TENT4A, SIK2, DNAJC11, HADHB, RPL13P5, BANF1, LINC02363, BBC3, HERC5, ITPKC, SCP2,
LINC01273, TUBA1B, ENSG00000215221, LARP1, RNF43, ADAM10, PTP4A2, RNF141, MASP1, MCF2L, ENSG00000196096, ANKRD23, CDK6, ABL1, NDUFS2, TMEM41A, FCGRT, RN7SKP92, LAMTOR2, ZBTB34, CTDSPL, FANCI, ZNF34, ONECUT2, NEDD4,
ENSG00000262801, CHD5, GALK2, RPL10, RNF144B, PCGF5, HDAC11, TRNP1, LINC02593, AL359711.2, HERPUD1, MGLL, PGGT1B, THAP6, MRLN, ITGA1, SCD, PLEKHM3, TRMT2A, RFPL2, ENSG00000268643, JADE1, MECR, RHEX, ENSG00000267552,
THAP12, ZNF224, MAZ, KDM8, RPS3A, DNAJC7, KIF4A, RTBDN, PRADC1, RBM6, SEMA3B, DST, ENSG00000215105, BMS1, ENSG00000262633, DUSP7, GLRA1, THRA, VTN, CCDC134, FAAH2, PCDHGC4, PDP2, CHPT1, ZC3H12D,
EEFSEC, LARS2, ENSG00000256514, GLUD1P3, RCAN1, AC135050.5, ENSG00000278952, SNRPGP8, ENSG00000279491, MAGOH-DT, ENSG00000234535, RPL35A, C1QTNF1, AC092168.2, BTBD7, CCAR2, TM4SF1-AS1, MAHAC, AP1S3, SSR3, ENSG00000280028, ENSG00000253257, RIOK2, HEG1, RNY1,
KCMF1, NMT1, RPL27, ENSG00000218363, RPS9P3, IDH1, RPL35AP17, ITFG2-AS1, RBM17, DNAJC3, SRSF2, SOX6, IRF2BP2, MTMR4, RNU6-2, MRPL30, MED8, FAM135B, TMEM8B, AC009093.2, CRYBB2P1, RIPOR3-AS1, C6, ENSG00000259371, ARPC5,
ADCY10, IQCB1, FGFR4, WWC2, TJAP1, ENSG00000264659, SPOUT1, DENND2B, DGKZ, PEX3, H2AC8, ENSG00000248821, AGXT, COIL, ALDOB, XPO6, HSD17B6, MRPL45, LOC107984851, OLMALINC, GJB1, ZEB2, SHH, SNRK, ZNF276,
SUGT1, FZD5, NOL9, RBM47, LINC01767, UEVLD, EDC4, HUWE1, SMOX, DNAH10, LINC02965, TXNDC16, ENSG00000280161, ENSG00000229754, MTRFR, NSDHL, ZNF432, AC090229.1, TIGD1, CYP26B1, H1-4, COPS6, TMCC2, ZNF843, U47924.2,
ZNF688, XKR9, COPS5, WARS2, RPTOR, GNE, AC005180.1, LINC01708, PIF1, CFL1, TPH2, CPT1A, CTPS1, SUGT1-DT, PAQR4, MALAT1, NEK4, PDCD11, NUF2, TASOR2, DISP1, ENSG00000263020, IRF2, TOR1AIP1, TRIM28,
EIF4E, LOC124901449, RANBP3, LINC01780, ANXA2R, LINC01852, HIBCH, UBA2, ENSG00000255198, SVIP, AC015936.2, MIR3178, MEG3, CD86, SLC9A7, LSM4, GLIS2, LMNA, YOD1, AC100778.3, MET, MPI, ENSG00000197445, SNAI1, KIF21A,
POTEF, SERBP1, UBQLN4, MIR5588, ENSG00000278953, AL161421.1, MAST4, ATG16L2, SUDS3, CES3, SLC25A46, PMS1, VWA8, CHST15, RARA, TMEM33, ENSG00000260778, TFIP11, MOK, SBDSP1, SQLE, FCHSD2, GNAT1, COPS7B, HELQ,
LINC01775, ATF3, ZFP30, ENSG00000224713, FDPS, ENSG00000271500, FOXP1, TMEM63C, IL6R, IFT38, STMN3, SPATA32, CRYBG3, RSRP1, QKI, EIF1P4, GSTCD, HNF4A-AS1, GSTA9P, CCDC163, PSMD9, CHD6, STAT6, MSI2, ENSG00000257433,
STON2, DYRK1A, ZNF607, R3HDML-AS1, STAG1-DT, RN7SL132P, FAM247B, NSMCE1, MAPKAPK5, TOR2A, FRAS1, CDCA5, ENSG00000275395, CTNNBIP1, NDUFV2, WDR11, SLC37A4, ITGAL, CDK5, CARD8, RN7SL1, CMC2, SLC7A6OS, LOC101929130, C1orf220,
CNOT2, AC103591.3, FNIP1, ASGR2, THTPA, MYH11, LINC03143, HSD17B14, SEM1, AC006449.2, AP5S1, SNAPC5, CCDC144CP, TRAPPC2B, SCAND3, ENSG00000217195, ENSG00000196564, NBN, DECR2, RPL7L1, LRRC37A5P, CDIPTOSP, ENSG00000224467, CDK18, PSMD2,
IFT122, PSMD13, CCNB1, SNHG3, CAPS2, ADCY6, SLC39A6, RTEL1, RNF220, TECPR1, LOC124900296, TRMT61B, NQO2-AS1, TLE1, CES2, AC074286.1, FCSK, FAM110D, ZBED8L, PSORS1C1, POP7, IRS1, SPRYD7, AC008655.1, ZBTB41,
ENSG00000268560, DICER1-AS1, CISH, TM2D1, ENSG00000267001, ETV4, PLA2G6, STX16-NPEPL1, ENSG00000230124, ETFBKMT, RCC1, ALPK2, TMEM14A, SPSB3, LRIG2-DT, CSPP1, TMED7-TICAM2, ZNF445, STIM2-AS1, NSFL1C, SLC51A, IRF2BPL, UQCRH, RAPGEF6, H1-9P,
ADNP, AC018521.4, MIR22HG, ENSG00000248993, AC124067.4, RNVU1-19, RCC1L, ENSG00000233547, IL1R1, TMEM126A, MAP3K7, NSMCE2, DMTF1, DAGLB, MSTO1, TBC1D17, PRKRIP1, SLC2A12, AGR2, AC096920.1, ZNF219, H4C5, SNHG5, PCID2, MIR99AHG,
AL592295.4, CCNT1, HSPB2-C11orf52, DOK4, ENSG00000273596, EFL1, DOCK4, SLC44A4, BDNF-AS, FRA10AC1, LINC01128, C11orf58, LINC02569, TTC3, ZKSCAN8, STAG1, AL807752.3, DYNLT2, MOV10L1, TMEM167B-DT, SH3RF1, GNG8, LMBRD2, ATPAF2, H4C3,
HCP5, AC142472.1, ENSG00000250938, ENSG00000256100, OPA1, ENSG00000279259, NUDT14, MTMR11, DCDC2, IMPA2, TMEM177, LHFPL5, RABGGTA, SEH1L, ANKRD17, MUS81

Factor: ZNF652 (zinc finger protein 652)
